Gene list: PMC4288173-supp Gku1278 nar-02107-v-2014-File011.xlsx-Nuclear Up Down-Both
Species: Homo sapiens
Database: Enrichr library Rummagene signatures
Study: PMC4288173
Set type: gene sets mined from supplementary tables of open-access papers
Resource: https://rummagene.com/

Labelled up (139):
- ABL2 (ABL proto-oncogene 2, non-receptor tyrosine kinase)
- ACOT13 (acyl-CoA thioesterase 13)
- ACOX1 (acyl-CoA oxidase 1)
- AGL (amylo-alpha-1,6-glucosidase and 4-alpha-glucanotransferase)
- AIF1L (allograft inflammatory factor 1 like)
- AKR1A1 (aldo-keto reductase family 1 member A1)
- ALYREF (Aly/REF export factor)
- ANKRD33B (ankyrin repeat domain 33B)
- ANXA11 (annexin A11)
- ARMC8 (armadillo repeat containing 8)
- ASF1B (anti-silencing function 1B histone chaperone)
- ASPM (assembly factor for spindle microtubules)
- ATAD2 (ATPase family AAA domain containing 2)
- ATF6 (activating transcription factor 6)
- BABAM2 (BRISC and BRCA1 A complex member 2)
- BAIAP2 (BAR/IMD domain containing adaptor protein 2)
- BOLA3 (bolA family member 3)
- BPTF (bromodomain PHD finger transcription factor)
- CAPN15 (calpain 15)
- CASK (calcium/calmodulin dependent serine protein kinase)
- CC2D1A (coiled-coil and C2 domain containing 1A)
- CCDC50 (coiled-coil domain containing 50)
- CCDC66 (coiled-coil domain containing 66)
- CCDC92 (coiled-coil domain containing 92)
- CDK5R1 (cyclin dependent kinase 5 regulatory subunit 1)
- COG8 (component of oligomeric golgi complex 8)
- COL9A3 (collagen type IX alpha 3 chain)
- CRAMP1 (cramped chromatin regulator 1)
- CTXN1 (cortexin 1)
- DDHD2 (DDHD domain containing 2)
- DDX41 (DEAD-box helicase 41)
- EAF1 (ELL associated factor 1)
- ECT2 (epithelial cell transforming 2)
- ENDOD1 (endonuclease domain containing 1)
- ENSA (endosulfine alpha)
- ERCC2 (ERCC excision repair 2, TFIIH core complex helicase subunit)
- ERCC6 (ERCC excision repair 6, chromatin remodeling factor)
- ESYT2 (extended synaptotagmin 2)
- EXOC7 (exocyst complex component 7)
- EXOC8 (exocyst complex component 8)
- EXTL2 (exostosin like glycosyltransferase 2)
- FANCC (FA complementation group C)
- FAR2 (fatty acyl-CoA reductase 2)
- FLVCR1 (FLVCR choline and heme transporter 1)
- GART (phosphoribosylglycinamide formyltransferase, phosphoribosylglycinamide synthetase, phosphoribosylaminoimidazole synthetase)
- GATAD1 (GATA zinc finger domain containing 1)
- GBA1 (glucosylceramidase beta 1)
- GFUS (GDP-L-fucose synthase)
- GLIS3 (GLIS family zinc finger 3)
- GNL3L (G protein nucleolar 3 like)
- GPR180 (G protein-coupled receptor 180)
- GRB10 (growth factor receptor bound protein 10)
- HOXB2 (homeobox B2)
- IRS2 (insulin receptor substrate 2)
- KLHL15 (kelch like family member 15)
- KNSTRN (kinetochore localized astrin (SPAG5) binding protein)
- LIMS1 (LIM zinc finger domain containing 1)
- LRRC4B (leucine rich repeat containing 4B)
- LYRM1 (LYR motif containing 1)
- MAGED1 (MAGE family member D1)
- MIMS2 (mitochondrial inner membrane structural 2)
- MKS1 (MKS transition zone complex subunit 1)
- MORF4L1 (mortality factor 4 like 1)
- MRPL39 (mitochondrial ribosomal protein L39)
- MSRB3 (methionine sulfoxide reductase B3)
- MSX2 (msh homeobox 2)
- MTRFR (mitochondrial translation release factor in rescue)
- MYO6 (myosin VI)
- NDC80 (NDC80 kinetochore complex component)
- NIN (ninein)
- NIPAL3 (NIPA like domain containing 3)
- NIPSNAP1 (nipsnap homolog 1)
- NUCB2 (nucleobindin 2)
- NUDT16 (nudix hydrolase 16)
- PANK3 (pantothenate kinase 3)
- PDCD10 (programmed cell death 10)
- PDE4A (phosphodiesterase 4A)
- PGAP1 (post-GPI attachment to proteins inositol deacylase 1)
- PLEKHG5 (pleckstrin homology and RhoGEF domain containing G5)
- PPP1R3F (protein phosphatase 1 regulatory subunit 3F)
- PRKAB2 (protein kinase AMP-activated non-catalytic subunit beta 2)
- PRPS1 (phosphoribosyl pyrophosphate synthetase 1)
- PSIP1 (PC4 and SRSF1 interacting protein 1)
- QPCT (glutaminyl-peptide cyclotransferase)
- RAB18 (RAB18, member RAS oncogene family)
- RAB5A (RAB5A, member RAS oncogene family)
- RANBP1 (RAN binding protein 1)
- RBL1 (RB transcriptional corepressor like 1)
- RBM34 (RNA binding motif protein 34)
- RC3H1 (ring finger and CCCH-type domains 1)
- RCC2 (regulator of chromosome condensation 2)
- RNF139 (ring finger protein 139)
- RPTOR (regulatory associated protein of MTOR complex 1)
- S100PBP (S100P binding protein)
- SCYL2 (SCY1 like pseudokinase 2)
- SDC4 (syndecan 4)
- SDHD (succinate dehydrogenase complex subunit D)
- SEC61A2 (SEC61 translocon subunit alpha 2)
- SIK3 (SIK family kinase 3)
- SIL1 (SIL1 nucleotide exchange factor)
- SLC7A6OS (solute carrier family 7 member 6 opposite strand)
- SPATS2L (spermatogenesis associated serine rich 2 like)
- SRF (serum response factor)
- TAF1A (TATA-box binding protein associated factor, RNA polymerase I subunit A)
- TANC2 (tetratricopeptide repeat, ankyrin repeat and coiled-coil containing 2)
- TBL2 (transducin beta like 2)
- TCF25 (TCF25 ribosome quality control complex subunit)
- TCF3 (transcription factor 3)
- THBS4 (thrombospondin 4)
- TMEM245 (transmembrane protein 245)
- TMEM255A (transmembrane protein 255A)
- TMEM87B (transmembrane protein 87B)
- TOR1B (torsin family 1 member B)
- TPGS2 (tubulin polyglutamylase complex subunit 2)
- TSEN2 (tRNA splicing endonuclease subunit 2)
- TUFT1 (tuftelin 1)
- TYW1 (tRNA-yW synthesizing protein 1 homolog)
- TYW1B (tRNA-yW synthesizing protein 1 homolog B)
- UBAC1 (UBA domain containing 1)
- UBE2W (ubiquitin conjugating enzyme E2 W)
- UBXN6 (UBX domain protein 6)
- USP48 (ubiquitin specific peptidase 48)
- UTP23 (UTP23 small subunit processome component)
- VCF1 (VCP nuclear cofactor family member 1)
- VDAC2 (voltage dependent anion channel 2)
- VPS36 (vacuolar protein sorting 36 homolog)
- WASHC4 (WASH complex subunit 4)
- ZFAT (zinc finger and AT-hook domain containing)
- ZHX3 (zinc fingers and homeoboxes 3)
- ZNF107 (zinc finger protein 107)
- ZNF148 (zinc finger protein 148)
- ZNF208 (zinc finger protein 208)
- ZNF239 (zinc finger protein 239)
- ZNF280B (zinc finger protein 280B)
- ZNF3 (zinc finger protein 3)
- ZNF597 (zinc finger protein 597)
- ZNF729 (zinc finger protein 729)
- ZNF91 (zinc finger protein 91)
- ZNF99 (zinc finger protein 99)
